RP11-44F14.2
Homo sapiens, miEAA, NPInter mature

microRNAs (13):
hsa-miR-132-3p hsa-miR-139-3p hsa-miR-144-3p hsa-miR-186-3p hsa-miR-212-5p hsa-miR-214-5p hsa-miR-223-3p hsa-miR-29a-5p hsa-miR-29b-2-5p hsa-miR-486-3p hsa-miR-494-3p hsa-miR-582-3p hsa-miR-877-3p
